GO term: RAM/MOR signaling
Species: Candida dubliniensis CD36
Database: Gene Ontology annotations
Description: An intracellular signaling cascade that starts with the activation of S. cerevisiae Kic1p, which activate Mob2p and Cbk1p. Cbk1p phosphorylates Ace2p, which results in its nuclear translocation, where it regulates transcription of genes involved in polarity and morphogenesis.
Identifier: GO:0062200
Synonyms: morphogenesis Orb6 network; RAM/MOR signaling pathway
Parent terms: is a intracellular signal transduction
Aspect: biological process
Evidence codes: IEA electronic annotation

Genes annotated directly: acts upstream of or within, IEA (4):
- CAS4 (Cas4p)
- CBK1 (serine/threonine protein kinase)
- MOB2 (Mob2p)
- SOG2 (Sog2p)
